# histone H3K27ac reader activity

Organism: Homo sapiens
Source: Gene Ontology annotations
Aspect: molecular function
Evidence codes: IDA direct assay

A histone reader that recognizes a histone H3 acetylated at lysine 27.

Genes annotated directly (3):
- MLLT3 (MLLT3 super elongation complex subunit): enables, IDA PMID:25417107
- BRD4 (bromodomain containing 4): enables, IDA PMID:23728299; IDA PMID:29379197
- YEATS4 (YEATS domain containing 4): enables, IDA PMID:30071723

Identifier: GO:0140119
Parent terms: is a histone H3 reader activity
